# rhythmic process

Organism: Mus musculus
Source: miEAA, miRPathDB GO Biological process mature

microRNAs (6):
mmu-miR-133b-3p, mmu-miR-151-3p, mmu-miR-206-3p, mmu-miR-3074-1-3p, mmu-miR-378b, mmu-miR-463-3p
